Phenotype: Optic nerve misrouting
Species: Homo sapiens
Database: Human Phenotype Ontology gene annotations
Description: Abnormal decussation of the visual pathways, typically identified using visual evoked potentials (VEP) (asymmetrical distribution of the VEP over the posterior scalp).
Identifier: HP:0025551
Synonyms: Optic pathway misrouting; Visual pathway misrouting
Parent terms: is a Abnormal optic nerve morphology

Genes with this phenotype in their diseases (5):
- MC1R (melanocortin 1 receptor): Oculocutaneous albinism type 2 (ORPHA:79432, frequent)
- OCA2 (OCA2 melanosomal transmembrane protein): Oculocutaneous albinism type 2 (ORPHA:79432, frequent)
- TYRP1 (tyrosinase related protein 1): Oculocutaneous albinism type 3 (ORPHA:79433, occasional)
- SLC38A8 (solute carrier family 38 member 8): foveal hypoplasia - optic nerve decussation defect - anterior segment dysgenesis syndrome (OMIM:609218)
- SLC45A2 (solute carrier family 45 member 2): Oculocutaneous albinism type 4 (ORPHA:79435, frequent)
